# IQCH

Organism: Homo sapiens
Source: Harmonizome dataset Pathway Commons Protein-Protein Interactions
Set type: interacting protein
Association: protein-protein associations from low-throughput or high-throughput protein-protein interaction data
Measurement: association by data aggregation

IQ motif containing H.  (NCBI Entrez Gene Database, 64799)

Genes (54):
- SRSF1 (serine and arginine rich splicing factor 1)
- IGF2BP1 (insulin like growth factor 2 mRNA binding protein 1)
- RBM14 (RNA binding motif protein 14)
- SFPQ (splicing factor proline and glutamine rich)
- DDX17 (DEAD-box helicase 17)
- DDX5 (DEAD-box helicase 5)
- SF3A2 (splicing factor 3a subunit 2)
- STRBP (spermatid perinuclear RNA binding protein)
- RPS3A (ribosomal protein S3A)
- LIN28A (lin-28 RNA binding posttranscriptional regulator A)
- SNRPA (small nuclear ribonucleoprotein polypeptide A)
- MSI2 (musashi RNA binding protein 2)
- STAU1 (staufen double-stranded RNA binding protein 1)
- DHX36 (DEAH-box helicase 36)
- HSPA1B (heat shock protein family A (Hsp70) member 1B)
- HNRNPLL (heterogeneous nuclear ribonucleoprotein L like)
- HNRNPH3 (heterogeneous nuclear ribonucleoprotein H3)
- HNRNPA3 (heterogeneous nuclear ribonucleoprotein A3)
- TLN1 (talin 1)
- MFAP2 (microfibril associated protein 2)
- LRPPRC (leucine rich pentatricopeptide repeat containing)
- HNRNPK (heterogeneous nuclear ribonucleoprotein K)
- ILF3 (interleukin enhancer binding factor 3)
- SSB (small RNA binding exonuclease protection factor La)
- RNASEH1 (ribonuclease H1)
- ADCY5 (adenylate cyclase 5)
- ADAR (adenosine deaminase RNA specific)
- DLST (dihydrolipoamide S-succinyltransferase)
- H1-4 (H1.4 linker histone, cluster member)
- TAF15 (TATA-box binding protein associated factor 15)
- EEF1B2 (eukaryotic translation elongation factor 1 beta 2)
- HNRNPU (heterogeneous nuclear ribonucleoprotein U)
- HNRNPA0 (heterogeneous nuclear ribonucleoprotein A0)
- HNRNPF (heterogeneous nuclear ribonucleoprotein F)
- DDX3Y (DEAD-box helicase 3 Y-linked)
- RPS3 (ribosomal protein S3)
- RPA2 (replication protein A2)
- TUT4 (terminal uridylyl transferase 4)
- RPLP0 (ribosomal protein lateral stalk subunit P0)
- HNRNPA1 (heterogeneous nuclear ribonucleoprotein A1)
- ZNF346 (zinc finger protein 346)
- HNRNPH2 (heterogeneous nuclear ribonucleoprotein H2)
- PTBP1 (polypyrimidine tract binding protein 1)
- HNRNPH1 (heterogeneous nuclear ribonucleoprotein H1)
- HNRNPA2B1 (heterogeneous nuclear ribonucleoprotein A2/B1)
- RBMX (RNA binding motif protein X-linked)
- HNRNPL (heterogeneous nuclear ribonucleoprotein L)
- FUS (FUS DNA/RNA binding protein)
- SF3A1 (splicing factor 3a subunit 1)
- MPG (N-methylpurine DNA glycosylase)
- APP (amyloid beta precursor protein)
- HNRNPD (heterogeneous nuclear ribonucleoprotein D)
- DHX9 (DExH-box helicase 9)
- RPA1 (replication protein A1)

Link: http://www.ncbi.nlm.nih.gov/gene/64799
